Organism: Homo sapiens
Source: miEAA, GO Annotations indirect mature

microRNAs (21):
hsa-miR-215-5p, hsa-miR-641, hsa-miR-499a-5p, hsa-miR-549a-3p, hsa-miR-124-3p, hsa-miR-136-3p, hsa-miR-3617-5p, hsa-miR-506-3p, hsa-miR-548e-5p, hsa-miR-192-5p, hsa-miR-376a-3p, hsa-miR-544a, hsa-miR-92a-1-5p, hsa-miR-92a-3p, hsa-miR-449b-3p, hsa-miR-3074-3p, hsa-miR-208a-3p, hsa-miR-324-3p, hsa-miR-208b-3p, hsa-miR-506-5p, hsa-miR-1-3p

microRNA set: mitotic actomyosin contractile ring assembly actin filament organization (GO:1903479)
